Organism: Homo sapiens
Source: Harmonizome dataset GO Biological Process Annotations 2023
Set type: biological process
Association: gene-biological process associations from curated gene annotations
Measurement: association by literature curation

Genes (22):
- SLC30A4 (solute carrier family 30 member 4)
- SLC39A10 (solute carrier family 39 member 10)
- CLU (clusterin)
- SLC30A1 (solute carrier family 30 member 1)
- SLC39A13 (solute carrier family 39 member 13)
- SLC39A4 (solute carrier family 39 member 4)
- SLC30A10 (solute carrier family 30 member 10)
- SLC39A14 (solute carrier family 39 member 14)
- SLC39A8 (solute carrier family 39 member 8)
- SLC39A11 (solute carrier family 39 member 11)
- SLC30A8 (solute carrier family 30 member 8)
- SLC39A12 (solute carrier family 39 member 12)
- SLC39A5 (solute carrier family 39 member 5)
- SLC39A7 (solute carrier family 39 member 7)
- SLC39A9 (solute carrier family 39 member 9)
- SLC30A2 (solute carrier family 30 member 2)
- SLC39A2 (solute carrier family 39 member 2)
- SLC30A5 (solute carrier family 30 member 5)
- SLC39A6 (solute carrier family 39 member 6)
- SLC39A1 (solute carrier family 39 member 1)
- SLC39A3 (solute carrier family 39 member 3)
- SLC30A3 (solute carrier family 30 member 3)

Gene set: zinc ion transmembrane transport
A process in which a zinc ion is transported from one side of a membrane to the other by means of some agent such as a transporter or pore. (Gene Ontology, GO_0071577)
Link: http://amigo.geneontology.org/amigo/term/GO_0071577
